Organism: Drosophila melanogaster
Source: FlyEnrichr library KEGG 2019
Set type: genes taking part in a curated pathway

Genes (55):
Akt, S6k, Sirt1, SNF4Agamma, Pi3K21B, Hsp70Ba, Hsc70-2, l(2)efl, mTor, Pka-C2, chico, Pi3K92E, CG32305, raptor, Ac78C, Pka-C1, Ras85D, Ilp2, HDAC1, ACXB, alc, rut, Hsp70Bc, ACXC, ACXD,
Hsp70Bb, InR, fkh, ACXA, Ilp7, Cat, CatB, Ac13E, Sodq, Hsp68, AMPKalpha, Atg5, Ilp4, Hsp70Ab, Lap1, Ac76E, CG32301, Ilp6, Ilp5, foxo, Sod1, Ilp1, Thor, Hsp70Aa, Hsc70-1,
Ilp3, Sod2, Sod3, Hsc70-4, Ac3

Gene list: Longevity regulating pathway
